BEST3 (Homo sapiens): relations recorded in MSigDB transcription factor motif sets

BEST3 has its expression controlled by AR; ESRRA; FOXA1; HLF; LEF1; MEF2A; MEIS1; MYB; MYOD1; MYOG; NFE2L1; PITX2; REPIN1; SRF; TCF3; TCF4; TFAP4; UBP1; VSX1; ZEB1.